# Absent speech

Organism: Homo sapiens
Source: Enrichr library DisGeNET
Set type: genes associated with a disease
Resource: https://www.disgenet.org

Genes (81):
ADSL, AFG2A, ALG11, AP3B2, ARID1A, ARID1B, BCL11B, BICD2, C2CD3, CASK, CHMP1A, CLIC2, CLP1, COG4, CUL4B, DAG1, DEAF1, DNM1, EARS2, ERLIN2, EXOSC3, FGF12, FOXG1, FRRS1L, GABRD,
GMPPB, GNAO1, GNS, GPT2, GRIN2B, IFIH1, ISCA2, KCNAB2, KIF5C, KLHL15, MCOLN1, MDH2, MECP2, MED12, MFF, MFSD2A, MID2, MPDU1, NACC1, NEXMIF, PIGA, PIGN, PIGV, PNPT1, POMT1,
PRDM16, PRPS1, PURA, PYCR2, RARS2, RERE, SETBP1, SIK1, SKI, SLC16A2, SLC25A12, SLC2A1, SLC33A1, SLC9A6, SMARCA2, SMARCE1, ST3GAL5, STXBP1, SYNGAP1, TCF4, TCTN2, TELO2, TMEM231, TMEM67, UBA5,
UBE3A, UQCRQ, VPS11, WDR45, ZDHHC15, ZEB2
